Organism: Caenorhabditis elegans
Source: Alliance of Genome Resources curated wild-type expression

Genes expressed here (10):
- dpy-31 (Zinc metalloproteinase dpy-31): (Nematoda Life Stage, in situ reporter) PMID:20109220
- inx-12 (Innexin-12): (Nematoda Life Stage, in situ reporter) PMID:19621339
- inx-13 (Innexin): (Nematoda Life Stage, in situ reporter) PMID:19621339
- inx-5 (Innexin-5): (Nematoda Life Stage, in situ reporter) PMID:19621339
- itx-1 (InTestinal NeureXin-like): (Nematoda Life Stage, in situ reporter) PMID:21055481
- lev-8 (AcetylCholine Receptor): (Nematoda Life Stage, in situ reporter) PMID:15773900
- nhr-67 (Nuclear hormone receptor family member nhr-67): (Nematoda Life Stage, in situ reporter) PMID:19641012
- pnc-1 (nicotinamidase): (Nematoda Life Stage, in situ reporter) PMID:24753121
- ptr-10 (SSD domain-containing protein): (Nematoda Life Stage, in situ reporter) PMID:18508862
- unc-7 (Innexin;Innexin unc-7): (Nematoda Life Stage, in situ reporter) PMID:19621339

Structure: OLQsoVR
Quadrant outer labial socket
Identifier: WBbt:0004423
Parent terms: is a OL socket cell; part of anterior ganglion (ant); part of OL quadrant ventral right sensillum
